regulation of mitotic metaphase/anaphase transition
Aspergillus nidulans FGSC A4, Gene Ontology annotations

Any process that modulates the frequency, rate or extent of the cell cycle process in which a cell progresses from metaphase to anaphase during mitosis, triggered by the activation of the anaphase promoting complex by Cdc20/Sleepy homolog which results in the degradation of Securin.

Identifier: GO:0030071
Parent terms: is a regulation of mitotic cell cycle phase transition; is a regulation of metaphase/anaphase transition of cell cycle
Regulates: regulates metaphase/anaphase transition of mitotic cell cycle
Child terms with annotated genes: negative regulation of mitotic metaphase/anaphase transition (10); positive regulation of mitotic metaphase/anaphase transition (6); regulation of mitotic cell cycle spindle assembly checkpoint (4)
Aspect: biological process
Evidence codes: IBA biological aspect of ancestor

Genes annotated directly (1):
- ANIA_05495 (putative ubiquitin conjugating enzyme (UbcK)): involved in, IBA

Further genes annotated to more specific terms (17):
ANIA_02511, ANIA_05815, ANIA_04085, skpA, ANIA_09435, ANIA_00696, ANIA_10394, ANIA_03927, bimG, ANIA_02439, ANIA_01545, ANIA_03946, ANIA_04735, ANIA_10088, ANIA_02927, ANIA_08002, ANIA_08013
